Organism: Mus musculus
Source: Alliance of Genome Resources disease annotations
Evidence codes: IEA electronic annotation

Associated genes (1):
- Ap1s3 (adaptor-related protein complex AP-1, sigma 3): implicated via orthology, IEA based on AP1S3 (Hsa)

Disease: psoriasis 15
A psoriasis characterized by pustular psoriasis that has material basis in heterozygous mutation in the AP1S3 gene on chromosome 2q36.1.
Identifier: DOID:0111281
Synonyms: AP1S3-RELATED CONDITION; PSORS15
Parent terms: is a psoriasis
